microRNA set: corrinoid adenosyltransferase activity (GO:0008817)
Species: Homo sapiens
Database: miEAA, GO Annotations indirect mature

microRNAs (102):
hsa-miR-186-3p, hsa-miR-125a-3p, hsa-miR-6823-5p, hsa-miR-3689b-3p, hsa-miR-192-5p, hsa-miR-4524a-5p, hsa-miR-764, hsa-miR-6790-3p, hsa-miR-6808-3p, hsa-miR-6507-3p, hsa-miR-216b-3p, hsa-miR-19b-1-5p, hsa-miR-6512-3p, hsa-miR-5680, hsa-miR-373-5p, hsa-miR-3663-5p, hsa-miR-3127-3p, hsa-miR-2052, hsa-miR-766-3p, hsa-miR-1468-5p, hsa-miR-4762-5p, hsa-miR-1234-3p, hsa-miR-7106-5p, hsa-miR-19b-2-5p, hsa-miR-150-5p,
hsa-miR-4485-5p, hsa-miR-6883-5p, hsa-miR-30d-3p, hsa-miR-665, hsa-miR-7110-3p, hsa-miR-30e-3p, hsa-miR-6894-3p, hsa-miR-320e, hsa-miR-1273h-5p, hsa-miR-6826-3p, hsa-miR-4728-5p, hsa-miR-3655, hsa-miR-342-3p, hsa-miR-335-5p, hsa-miR-3680-3p, hsa-miR-4433a-3p, hsa-miR-2113, hsa-miR-507, hsa-miR-520d-5p, hsa-miR-4297, hsa-miR-6747-3p, hsa-miR-758-3p, hsa-miR-7107-5p, hsa-miR-374b-3p, hsa-miR-6849-3p,
hsa-miR-4763-5p, hsa-miR-6817-3p, hsa-miR-5010-3p, hsa-miR-30a-3p, hsa-miR-3934-5p, hsa-miR-6843-3p, hsa-miR-6831-3p, hsa-miR-524-5p, hsa-miR-4716-5p, hsa-miR-718, hsa-miR-6799-5p, hsa-miR-616-5p, hsa-miR-6779-5p, hsa-miR-3909, hsa-miR-6848-3p, hsa-miR-6756-3p, hsa-miR-557, hsa-miR-7854-3p, hsa-miR-6852-3p, hsa-miR-6736-3p, hsa-miR-5001-3p, hsa-miR-8485, hsa-miR-6880-3p, hsa-miR-3689c, hsa-miR-6821-3p,
hsa-miR-378a-5p, hsa-miR-129-5p, hsa-miR-372-5p, hsa-miR-3130-3p, hsa-miR-5088-5p, hsa-miR-6778-3p, hsa-miR-30b-3p, hsa-miR-371a-5p, hsa-miR-377-3p, hsa-miR-6884-3p, hsa-miR-6785-5p, hsa-miR-6720-5p, hsa-miR-450b-5p, hsa-miR-6873-3p, hsa-miR-149-3p, hsa-miR-3689a-3p, hsa-miR-7153-3p, hsa-miR-371b-5p, hsa-miR-6780a-5p, hsa-miR-603, hsa-miR-5581-5p, hsa-miR-1911-3p, hsa-miR-6131, hsa-miR-4721, hsa-miR-19a-5p,
hsa-miR-125b-5p, hsa-miR-4524b-5p
